# inositol phosphate biosynthetic process (GO:0032958)

Organism: Homo sapiens
Source: miEAA, GO Annotations indirect mature

microRNAs (439):
hsa-miR-4726-3p, hsa-miR-548aq-5p, hsa-miR-4729, hsa-miR-6717-5p, hsa-miR-4524b-5p, hsa-miR-3677-5p, hsa-miR-1277-5p, hsa-miR-3159, hsa-miR-548j-5p, hsa-miR-548ap-5p, hsa-miR-3691-3p, hsa-miR-5688, hsa-miR-3065-5p, hsa-miR-548ab, hsa-miR-130b-3p, hsa-miR-301b-5p, hsa-miR-1468-3p, hsa-miR-20b-3p, hsa-miR-7-1-3p, hsa-miR-3120-3p, hsa-miR-340-5p, hsa-miR-582-5p, hsa-miR-8067, hsa-miR-4763-3p, hsa-miR-5582-3p,
hsa-miR-607, hsa-miR-4773, hsa-miR-6861-5p, hsa-miR-519c-3p, hsa-miR-6747-5p, hsa-miR-6844, hsa-miR-6513-5p, hsa-miR-4725-5p, hsa-miR-548j-3p, hsa-miR-578, hsa-miR-190a-3p, hsa-miR-92a-2-5p, hsa-miR-1914-3p, hsa-miR-4714-3p, hsa-miR-4700-5p, hsa-miR-887-5p, hsa-miR-1183, hsa-miR-6756-5p, hsa-miR-4423-3p, hsa-miR-125a-3p, hsa-miR-7973, hsa-miR-4659a-3p, hsa-miR-6764-5p, hsa-miR-6074, hsa-miR-4482-3p,
hsa-miR-892c-5p, hsa-miR-6881-3p, hsa-miR-140-5p, hsa-miR-548c-3p, hsa-miR-3160-5p, hsa-miR-548e-5p, hsa-miR-615-5p, hsa-miR-302a-5p, hsa-miR-136-3p, hsa-miR-125b-5p, hsa-miR-3142, hsa-miR-548a-5p, hsa-miR-4755-5p, hsa-miR-548as-5p, hsa-miR-6850-3p, hsa-miR-4441, hsa-miR-3671, hsa-miR-589-5p, hsa-miR-1284, hsa-miR-6778-5p, hsa-miR-503-3p, hsa-miR-9-5p, hsa-miR-3127-3p, hsa-miR-1260a, hsa-miR-30a-5p,
hsa-miR-122b-5p, hsa-miR-6894-3p, hsa-miR-2278, hsa-miR-486-3p, hsa-miR-18a-3p, hsa-miR-548ae-5p, hsa-miR-7106-5p, hsa-miR-144-3p, hsa-miR-541-5p, hsa-miR-4763-5p, hsa-miR-1976, hsa-miR-5006-3p, hsa-miR-6758-5p, hsa-miR-6807-5p, hsa-miR-548y, hsa-miR-548aj-3p, hsa-miR-20a-5p, hsa-miR-562, hsa-miR-8057, hsa-miR-3662, hsa-miR-4674, hsa-miR-6813-3p, hsa-miR-6499-3p, hsa-miR-548as-3p, hsa-miR-600,
hsa-miR-196a-3p, hsa-miR-4738-5p, hsa-miR-548ak, hsa-miR-6782-5p, hsa-miR-3686, hsa-miR-185-5p, hsa-miR-548ar-5p, hsa-miR-331-3p, hsa-miR-1273h-5p, hsa-miR-4668-3p, hsa-miR-4319, hsa-miR-363-3p, hsa-miR-301a-3p, hsa-miR-548c-5p, hsa-miR-6719-3p, hsa-miR-6130, hsa-miR-4311, hsa-miR-454-3p, hsa-miR-5011-5p, hsa-miR-3913-5p, hsa-miR-92a-3p, hsa-miR-3179, hsa-miR-6838-5p, hsa-miR-301a-5p, hsa-miR-152-5p,
hsa-let-7b-5p, hsa-miR-3914, hsa-miR-5697, hsa-miR-342-5p, hsa-miR-6733-5p, hsa-miR-4756-5p, hsa-miR-548bb-5p, hsa-miR-4295, hsa-miR-3660, hsa-miR-4752, hsa-miR-526b-5p, hsa-miR-6819-5p, hsa-miR-329-3p, hsa-miR-3679-3p, hsa-miR-4252, hsa-miR-6830-5p, hsa-miR-6504-3p, hsa-miR-3190-3p, hsa-miR-6853-3p, hsa-miR-4286, hsa-miR-3613-3p, hsa-miR-6133, hsa-miR-873-3p, hsa-miR-6793-3p, hsa-let-7c-5p,
hsa-miR-3202, hsa-miR-877-3p, hsa-miR-3163, hsa-miR-4668-5p, hsa-miR-5194, hsa-miR-7155-5p, hsa-miR-199b-3p, hsa-miR-140-3p, hsa-miR-139-5p, hsa-miR-17-3p, hsa-miR-6856-5p, hsa-miR-30b-5p, hsa-miR-466, hsa-miR-3916, hsa-miR-203a-3p, hsa-miR-4308, hsa-miR-936, hsa-miR-548am-5p, hsa-miR-4289, hsa-miR-4727-3p, hsa-miR-548b-5p, hsa-miR-6792-5p, hsa-miR-26a-2-3p, hsa-miR-186-5p, hsa-miR-497-5p,
hsa-miR-3529-3p, hsa-miR-4762-3p, hsa-miR-133b, hsa-miR-6883-5p, hsa-miR-548aq-3p, hsa-miR-107, hsa-miR-195-3p, hsa-miR-16-5p, hsa-miR-6508-5p, hsa-miR-561-5p, hsa-miR-145-3p, hsa-miR-6510-3p, hsa-miR-3936, hsa-miR-637, hsa-miR-664b-5p, hsa-miR-106b-5p, hsa-miR-6760-5p, hsa-miR-1225-3p, hsa-miR-1264, hsa-miR-4650-5p, hsa-miR-7856-5p, hsa-miR-7111-3p, hsa-miR-5189-3p, hsa-miR-3675-5p, hsa-miR-6780a-5p,
hsa-miR-17-5p, hsa-miR-7152-3p, hsa-miR-330-5p, hsa-miR-1249-5p, hsa-miR-519a-3p, hsa-miR-3153, hsa-miR-5192, hsa-miR-4306, hsa-miR-1306-5p, hsa-miR-23a-3p, hsa-miR-26a-1-3p, hsa-miR-1296-3p, hsa-miR-885-5p, hsa-miR-6752-3p, hsa-miR-5693, hsa-miR-1305, hsa-miR-215-5p, hsa-miR-4651, hsa-miR-367-3p, hsa-miR-1228-3p, hsa-miR-4728-5p, hsa-miR-548ay-5p, hsa-miR-6124, hsa-miR-6766-5p, hsa-miR-98-5p,
hsa-miR-6730-3p, hsa-miR-7109-3p, hsa-miR-6749-3p, hsa-miR-26b-3p, hsa-miR-6757-3p, hsa-miR-590-3p, hsa-miR-130a-3p, hsa-miR-4790-3p, hsa-miR-548at-3p, hsa-miR-1207-5p, hsa-miR-500b-3p, hsa-miR-133a-3p, hsa-miR-3122, hsa-miR-4291, hsa-miR-4667-5p, hsa-miR-4739, hsa-miR-577, hsa-miR-194-3p, hsa-miR-5680, hsa-miR-7704, hsa-miR-192-5p, hsa-miR-1-3p, hsa-miR-4297, hsa-miR-670-5p, hsa-miR-5581-5p,
hsa-miR-708-3p, hsa-miR-193b-3p, hsa-miR-6878-5p, hsa-miR-374a-3p, hsa-miR-7157-5p, hsa-miR-186-3p, hsa-miR-4463, hsa-miR-5695, hsa-miR-183-5p, hsa-miR-451b, hsa-miR-892b, hsa-miR-382-3p, hsa-miR-627-5p, hsa-miR-424-5p, hsa-miR-3666, hsa-miR-378g, hsa-miR-670-3p, hsa-miR-335-5p, hsa-miR-32-5p, hsa-miR-7855-5p, hsa-miR-583, hsa-miR-642b-3p, hsa-miR-410-3p, hsa-miR-6742-5p, hsa-miR-8485,
hsa-miR-4314, hsa-miR-3125, hsa-miR-548x-3p, hsa-miR-495-3p, hsa-miR-205-3p, hsa-miR-132-3p, hsa-miR-6840-3p, hsa-miR-759, hsa-miR-4644, hsa-miR-646, hsa-miR-642a-3p, hsa-miR-3689c, hsa-miR-188-3p, hsa-miR-5003-3p, hsa-miR-6738-5p, hsa-miR-548au-5p, hsa-miR-4476, hsa-miR-548ap-3p, hsa-miR-450a-1-3p, hsa-miR-744-5p, hsa-miR-548ad-5p, hsa-miR-4281, hsa-miR-6779-5p, hsa-miR-6127, hsa-miR-503-5p,
hsa-miR-548ay-3p, hsa-miR-6812-5p, hsa-miR-506-5p, hsa-miR-6077, hsa-miR-4292, hsa-miR-142-3p, hsa-miR-921, hsa-miR-3674, hsa-miR-548d-5p, hsa-miR-605-5p, hsa-miR-301b-3p, hsa-miR-195-5p, hsa-miR-4460, hsa-miR-551b-5p, hsa-miR-498-5p, hsa-miR-1206, hsa-miR-155-5p, hsa-miR-3166, hsa-miR-3689b-3p, hsa-miR-3689a-3p, hsa-miR-6792-3p, hsa-miR-4270, hsa-miR-4670-3p, hsa-miR-548g-3p, hsa-miR-25-3p,
hsa-miR-4446-5p, hsa-miR-939-3p, hsa-miR-1321, hsa-miR-1324, hsa-miR-93-5p, hsa-miR-548i, hsa-miR-4302, hsa-miR-668-5p, hsa-miR-4276, hsa-miR-3156-3p, hsa-miR-644a, hsa-miR-339-5p, hsa-miR-6777-3p, hsa-miR-4526, hsa-miR-1276, hsa-miR-1915-3p, hsa-miR-545-3p, hsa-miR-548p, hsa-miR-1260b, hsa-miR-627-3p, hsa-miR-548o-5p, hsa-miR-519d-3p, hsa-miR-4691-5p, hsa-miR-941, hsa-miR-548t-3p,
hsa-miR-6073, hsa-miR-361-3p, hsa-miR-4664-5p, hsa-miR-4503, hsa-miR-4524a-5p, hsa-miR-6754-5p, hsa-miR-6797-5p, hsa-miR-30d-5p, hsa-miR-4313, hsa-miR-103a-3p, hsa-miR-101-3p, hsa-miR-3927-3p, hsa-miR-6876-5p, hsa-miR-125a-5p, hsa-miR-6859-5p, hsa-miR-6756-3p, hsa-miR-548ah-3p, hsa-miR-15b-5p, hsa-miR-7-2-3p, hsa-miR-199a-3p, hsa-miR-20b-5p, hsa-miR-1233-3p, hsa-miR-608, hsa-miR-8089, hsa-miR-548h-5p,
hsa-miR-6873-5p, hsa-miR-6846-3p, hsa-miR-92b-3p, hsa-miR-1233-5p, hsa-miR-6859-3p, hsa-miR-6822-3p, hsa-miR-3133, hsa-miR-181c-3p, hsa-miR-4310, hsa-miR-8053, hsa-miR-7-5p, hsa-miR-152-3p, hsa-miR-149-5p, hsa-miR-149-3p, hsa-miR-548ae-3p, hsa-miR-3129-5p, hsa-miR-4643, hsa-miR-4280, hsa-miR-362-3p, hsa-miR-6780a-3p, hsa-miR-6833-5p, hsa-miR-4519, hsa-miR-760, hsa-miR-3606-5p, hsa-miR-150-5p,
hsa-miR-6785-5p, hsa-miR-548aa, hsa-miR-6731-3p, hsa-miR-924, hsa-miR-6721-5p, hsa-miR-6739-5p, hsa-miR-376b-3p, hsa-miR-3148, hsa-miR-222-5p, hsa-miR-1248, hsa-miR-4789-3p, hsa-miR-4510, hsa-miR-3935, hsa-miR-211-3p, hsa-miR-6129, hsa-miR-30c-5p, hsa-miR-548am-3p, hsa-miR-6791-5p, hsa-miR-3065-3p, hsa-miR-873-5p, hsa-miR-5589-3p, hsa-miR-548n, hsa-miR-4437, hsa-miR-519b-3p, hsa-miR-6737-5p,
hsa-miR-548w, hsa-miR-6831-5p, hsa-miR-30e-5p, hsa-miR-1245b-5p, hsa-miR-1257, hsa-miR-3667-3p, hsa-miR-15a-5p, hsa-miR-559, hsa-miR-376a-3p, hsa-miR-6799-5p, hsa-miR-7159-3p, hsa-miR-4428, hsa-miR-30b-3p, hsa-miR-4659b-3p
